ATP-binding cassette transporter C9 (ABCC9)
Therapeutic Target Database, successful target

Gene: ABCC9
Synonyms: Sulfonylurea receptor 2; SUR2; ATP-binding cassette sub-family C member 9
Class: ABC transporter
Function: Subunit of ATP-sensitive potassium channels (KATP). Can form cardiac and smooth muscle-type KATP channels with KCNJ11. KCNJ11 forms the channel pore while ABCC9 is required for activation and regulation.

Drugs by highest clinical status
Approved: Nicorandil (activator); Tolbutamide (blocker); Glimepiride (blocker); Repaglinide (blocker)
Discontinued in Phase 2: BTS-67582 (modulator); KRN-2391 (modulator)
Discontinued in Phase 1: BMS-191095 (modulator); CCX915 (blocker)
